Compounds and their targets, Probes & Drugs
Organism: Homo sapiens

compound 13 [Chen et al., 2016]: DOT1L (inhibitor; biochemical pActivity 10.1; cellular pActivity 7.14)
EPZ-5676: DOT1L (inhibitor; biochemical pActivity 10.1; cellular pActivity 8.52)
APPD: DPAGT1 (cellular pActivity 8.0)
CILASTATIN: DPEP1 (inhibitor; biochemical pActivity 6.72; drug target); FFP (biochemical pActivity 4.1); TGR (biochemical pActivity 6.1)
Fluostatin B: DPP3 (biochemical pActivity 4.13)
PD158952: DPP3 (biochemical pActivity 4.25); ATP2A1 (biochemical pActivity 5.22)
Fluostatin A (sodium salt): DPP3 (biochemical pActivity 5.84)
PD008229: DPP4 (biochemical pActivity 10.0)
PD201436: DPP4 (biochemical pActivity 10.1)
ETHYL CAFFEATE: DPP4 (biochemical pActivity 4.06); TTR (biochemical pActivity 4.64); ALOX5 (cellular pActivity 5.94)
(1R,2S)-1,2-diphenylethane-1,2-diamine: DPP4 (biochemical pActivity 4.12)
DIHYDROCHELERYTHRINE: DPP4 (biochemical pActivity 4.25)
PD218586: DPP4 (biochemical pActivity 4.39)
(2-chloro-6-phenoxyphenyl)methanamine: DPP4 (biochemical pActivity 4.43)
PD179729: DPP4 (biochemical pActivity 4.5)
PD119565: DPP4 (biochemical pActivity 4.51); DPP8 (biochemical pActivity 5.94); DPP7 (biochemical pActivity 4.56)
ISOLIQUIRITIN: DPP4 (biochemical pActivity 4.57); AKR1B1 (biochemical pActivity 6.14)
N-(Phenylalaninyl)pyrrolidine: DPP4 (biochemical pActivity 4.68); DPP7 (biochemical pActivity 4.1)
PD179464: DPP4 (biochemical pActivity 4.73)
PD181619: DPP4 (biochemical pActivity 4.89)
PD178097: DPP4 (biochemical pActivity 4.92)
ERIOCITRIN: DPP4 (biochemical pActivity 4.99)
PD178364: DPP4 (biochemical pActivity 5.1); DPP7 (biochemical pActivity 6.56)
PD181312: DPP4 (biochemical pActivity 5.28)
Talabostat isomer mesylate: DPP4 (biochemical pActivity 5.4); DPP7 (biochemical pActivity 4.75)
PD178047: DPP4 (biochemical pActivity 5.46)
PD178362: DPP4 (biochemical pActivity 5.47)
PD179519: DPP4 (biochemical pActivity 5.47)
PD177923: DPP4 (biochemical pActivity 5.48)
PD181618: DPP4 (biochemical pActivity 5.55)
DIPROTIN A: DPP4 (biochemical pActivity 5.56); DPP8 (biochemical pActivity 4.41); TPP2 (biochemical pActivity 6.0)
C-(2'-Chloro-biphenyl-2-yl)-methylamine: DPP4 (biochemical pActivity 5.64)
PD177793: DPP4 (biochemical pActivity 6.09)
DL-Valylpyrrolidine hydrochloride: DPP4 (biochemical pActivity 6.26); DPP IV (biochemical pActivity 4.72)
PD178448: DPP4 (biochemical pActivity 6.26); DPP9 (biochemical pActivity 5.21); DPP8 (biochemical pActivity 5.33)
PD129372: DPP4 (biochemical pActivity 6.5); DPP8 (biochemical pActivity 7.11); DPP7 (biochemical pActivity 4.72)
H-Ala-Prd-CN*HCl: DPP4 (biochemical pActivity 6.7)
KR-62436: DPP4 (biochemical pActivity 6.85; cellular pActivity 6.39)
DPPI 1c hydrochloride: DPP4 (biochemical pActivity 7.01); DAP4 (inhibitor; covalent)
PD005474: DPP4 (biochemical pActivity 7.05)
